Organism: Mus musculus
Source: Enrichr library ChEA 2022
Set type: target genes near binding peaks of a transcription factor in ChIP experiments
Resource: https://maayanlab.cloud/chea3/

Genes (3086):
Aaas, Aak1, Aars2, Aasdh, Abca2, Abca3, Abcb4, Abcc1, Abcc5, Abcd3, Abcd4, Abcf1, Abcg2, Abhd10, Abhd14a, Abhd14b, Abhd15, Abhd17b, Abhd18, Ablim1, Ablim2, Ablim3, Abtb1, Acaca, Acadl,
Acbd4, Acbd6, Accs, Ackr3, Acot2, Acot9, Acp2, Acss2, Actl6a, Acvr1b, Acvr1c, Acvr2a, Acvr2b, Acyp2, Adad1, Adam17, Adam33, Adamts14, Adamts17, Adamts2, Adamts7, Adamtsl3, Adamtsl4, Adamtsl5, Adap1,
Adck5, Adcy2, Adcy7, Add2, Add3, Adgrf5, Adgrg6, Adh5, Adk, Adnp2, Adora2a, Adora2b, Adprh, Adprhl1, Adra1b, Adrm1, Aebp1, Aen, Afap1l2, Aff4, Afg3l2, Afmid, Agap1, Agap3, Agbl3,
Agfg1, Agfg2, Aggf1, Ago1, Agpat2, Agpat4, Agpat5, Agps, Agt, Agtpbp1, Agtr2, Ahr, Aif1l, Aifm3, Aip, Aire, Ak3, Ak4, Ak5, Akain1, Akap10, Akap13, Akap5, Akirin1, Alcam,
Aldh5a1, Alg5, Alg6, Alkbh2, Alkbh7, Alkbh8, Mak, Alpl, Amdhd1, Amfr, Amigo2, Amigo3, Ammecr1, Ampd2, Anapc16, Anapc7, Angel1, Ankle1, Ankrd13c, Ankrd13d, Ankrd29, Ankrd35, Ankrd39, Ankrd42, Ankrd44,
Ankrd46, Ankrd50, Ankrd52, Ankrd6, Ano1, Anp32b, Anxa5, Ap1ar, Ap1s2, Ap3s1, Ap4e1, Ap5s1, Apba2, Apbb2, Apc, Api5, Apln, Aplp2, Apoo, App, Appl1, Appl2, Aptx, Aqr, Arap2,
Arf1, Arf3, Arfgef3, Arfip1, Arhgap22, Arhgap23, Arhgap24, Arhgap26, Arhgap39, Arhgdia, Arhgef1, Arhgef16, Arhgef17, Arhgef28, Arhgef3, Arid3c, Arid4a, Arid4b, Arih2, Arl15, Arl2, Arl4a, Arl5a, Arl8b, Armc1,
Armc10, Armc2, Armc5, Arpc3, Arpc5l, Arrb1, Arrdc4, Art3, Asah2, Asap1, Asap2, Asb13, Asb3, Asb6, Ascl4, Asf1a, Asns, Asnsd1, Asph, Astn2, Atad2, Atad2b, Atf1, Atf3, Atf5,
Atg12, Atg16l2, Atg2a, Atg3, Atg5, Atg9a, Atl1, Atmin, Atoh7, Atp13a2, Atp1b1, Atp2a2, Atp2a3, Atp2b1, Atp2b3, Atp2c1, Atp6v0c, Atp6v0d1, Atp6v1g2, Atp6v1h, Atp7a, Atp8b1, Atp8b2, Atp9a, Atpaf1,
Atrn, Atxn1l, Atxn2l, Atxn3, Atxn7, Atxn7l1, Atxn7l3b, Auh, Aurkaip1, Aurkb, Auts2, Aven, Avl9, Axin1, Axin2, Azi2, B3galnt1, B3galt5, B3galt6, B3glct, B4galnt1, B4galnt4, B4galt4, B4galt5, B9d1,
Bach1, Bach2, Bag1, Bag3, Bag5, Baiap2, Bak1, Bambi, Banf1, Basp1, Batf3, Baz1b, Baz2a, Bbx, Bcap29, Bcas2, Bckdk, Bcl2l1, Bcl2l11, Bcl2l13, Bcl7c, Bcl9, Bclaf3, Bdh2, Becn1,
Bend5, Bend6, Bend7, Bicdl1, Bicdl2, Bin1, Bivm, Bloc1s5, Bmp1, Bmp2, Bmp2k, Bmp6, Bmper, Bmpr1b, Bnip3, Bola3, Boll, Borcs5, Bpifb4, Braf, Brca2, Brd4, Brd7, Brk1, Brpf1,
Brpf3, Brwd1, Bscl2, Bsn, Btaf1, Btbd6, Btc, Btn1a1, Bysl, Bzw2, C1qbp, C1ql1, C1ql4, C1qtnf1, C1rl, C2cd2, C2cd4c, C4a, Cab39, Cacfd1, Cachd1, Cacna1a, Cacna1c, Cacna2d1, Cacna2d2,
Cacnb4, Cadm1, Cadps, Calb2, Camk1d, Camk2d, Camk2g, Camkmt, Camta1, Camta2, Capn2, Capn5, Caprin1, Caprin2, Capza2, Capzb, Card10, Carm1, Cask, Caskin1, Casp8, Casp8ap2, Cast, Catip, Cav1,
Cavin3, Cbl, Cbx1, Cbx7, Cc2d1b, Cc2d2a, Ccar1, Ccbe1, Ccdc112, Ccdc122, Ccdc124, Ccdc126, Ccdc13, Ccdc138, Ccdc142, Ccdc148, Ccdc150, Ccdc177, Ccdc3, Ccdc50, Ccdc6, Ccdc61, Ccdc62, Ccdc71, Ccdc74a,
Ccdc85b, Ccdc88c, Ccdc90b, Ccdc92b, Ccm2, Ccna1, Ccnc, Ccnf, Ccnjl, Ccny, Ccsap, Ccser2, Cct7, Cd34, Cd83, Cdc25b, Cdc27, Cdc34, Cdc37l1, Cdc42ep1, Cdc42ep3, Cdc50a, Cdc73, Cdca2, Cdca4,
Cdcp1, Cdh22, Cdh23, Cdh4, Cdipt, Cdk13, Cdk17, Cdk5r1, Cdk5rap3, Cdkl1, Cdkn2c, Cdpf1, Cds1, Cds2, Cdyl, Cebpa, Cebpb, Celf1, Celf5, Celsr2, Cemip, Cenpb, Cenpn, Cenps, Cep120,
Cep152, Cep57l1, Cep76, Cep85, Cep85l, Cerk, Cers2, Cers5, Cers6, Cfap43, Cfap46, Cfdp1, Cfhr1, Cgnl1, Chchd4, Chd1, Chd1l, Chd7, Chd9, Chek2, Chgb, Chordc1, Chpf, Chrd, Chrdl2,
Chrna7, Chst1, Chst15, Chst8, Chsy3, Cisd2, Ciz1, Ckap4, Ckap5, Cklf, Clcn2, Clcn4, Clcn6, Clcn7, Cldn1, Clic4, Clic5, Clip2, Clk1, Cln5, Clpb, Clptm1l, Clstn3, Clu, Clybl,
Cmtm3, Cnih1, Cnih4, Cnksr2, Cnnm4, Cnot10, Cnot6l, Cnppd1, Coa3, Coa5, Cobll1, Coch, Cog2, Cog3, Cog6, Coil, Col15a1, Col16a1, Col27a1, Colgalt1, Commd1, Commd10, Comt, Comtd1, Copg1,
Copg2, Coprs, Coro1c, Coro2a, Coro2b, Cox11, Cox14, Cox18, Cox6a1, Cpe, Cpeb2, Cpeb3, Cplx1, Cpm, Cpne2, Cpne3, Cpne4, Cpne5, Cpne7, Cpne9, Cpox, Cpsf1, Cpsf6, Cpxm2, Crabp1,
Crbn, Crebbp, Crebl2, Creg2, Crem, Crisp2, Crk, Crlf1, Crlf3, Crls1, Crocc, Crtc3, Cryz, Csdc2, Cse1l, Csgalnact2, Csk, Csnk1d, Csnk1g2, Csnk2a2, Csnk2b, Cspp1, Csrnp2, Cst3, Cstf3,
Ctbp1, Ctbs, Ctc1, Ctcfl, Ctnna1, Ctnna2, Ctnna3, Ctnnd2, Ctsa, Ctsh, Cttnbp2, Ctu2, Cuedc1, Cuedc2, Cul1, Cul4a, Cul5, Cul7, Cul9, Cux1, Cwc27, Cxadr, Cxcl1, Cxxc1, Cyb561,
Cyb561d1, Cyb5r4, Cyfip2, Cyp24a1, Cyp2r1, Daam1, Dab1, Dab2, Dab2ip, Dagla, Dapk1, Dapk2, Dazl, Dbndd2, Dcaf10, Dcaf12l1, Dcaf15, Dcaf7, Dcbld1, Dcp1a, Dcun1d1, Dcun1d4, Ddost, Ddx18, Ddx20,
Ddx24, Ddx31, Ddx41, Ddx46, Ddx47, Ddx59, Decr1, Def8, Cr2, Dek, Dennd1a, Dennd2d, Dennd4c, Dennd6b, Denr, Depdc1b, Det1, Dexi, Dffa, Dgat1, Dgcr6, Dgkz, Dhfr, Dhodh, Dhrs11,
Dhrs13, Dhrs4, Dhtkd1, Dhx16, Dhx30, Dhx33, Dhx34, Dhx8, Dhx9, Diaph1, Diaph2, Dicer1, Dido1, Dip2b, Diras1, Diras2, Dis3l2, Disp3, Dixdc1, Dlc1, Dlg1, Dlg3, Dlgap1, Dlgap4, Dmrta2,
Dmrtb1, Dmtn, Dna2, Dnaja3, Dnaja4, Dnajb1, Dnajc1, Dnajc11, Dnajc16, Dnajc3, Dnajc4, Dnase1l3, Dnlz, Dnm1, Dnm1l, Dnmbp, Dnmt1, Dnmt3a, Doc2b, Dock10, Dock7, Dock8, Dock9, Dolk, Gpt,
Dph7, Dpp8, Dpp9, Dpy19l1, Dpy19l4, Dpy30, Dpysl3, Drc2, Drc4, Drd1, Dsel, Dsg2, Dsp, Dst, Dstyk, Dtd1, Dtnb, Dtwd2, Dtx4, Dus4l, Dusp12, Dusp28, Dusp5, Dusp6, Dut,
Dvl1, Dvl3, Dync1li2, Dyrk2, Dysf, E2f3, E2f5, Ebpl, Ece2, Echdc1, Echdc2, Ect2l, Eda, Edar, Edaradd, Edem1, Eea1, Eef1e1, Eef2k, Eef2kmt, Eeig1, Eeig2, Efemp2, Efhd2, Efna1,
Efr3a, Egfl7, Egr4, Ehd1, Ehd2, Ehd3, Ei24, Eid1, Eid2b, Eif2a, Eif2b3, Eif2b4, Eif2s1, Eif3f, Eif3g, Eif4e, Eif5, Eif5a, Eif5a2, Eif5b, Elac1, Elavl4, Elf2, Elmo1, Elmo2,
Elmod1, Elovl1, Elovl2, Elovl5, Elovl7, Eml1, Eml3, Eml4, Enc1, Endog, Endov, Enpp1, Enpp3, Entpd1, Entpd2, Entpd6, Entpd7, Eogt, Ep400, Epas1, Hlf, Epb41l1, Epb41l2, Epb41l3, Epb41l4a, Epb41l5,
Epc2, Epha1, Epha8, Ephb1, Ephb6, Epn1, Epn2, Eps8l2, Erap1, Erbin, Erc1, Erc2, Ercc2, Erfe, Erg, Erh, Eri2, Erlin2, Ermp1, Erp29, Esco1, Esrp1, Esyt1, Esyt2, Etaa1,
Etf1, Ets1, Etv1, Etv4, Eva1b, Eva1c, Evc2, Evi5, Evl, Exoc6, Exog, Exosc6, Ext1, Ext2, Extl3, Ezh1, F3, Fa2h, Faap100, Fabp6, Fads1, Fads2, Faf2, Faim, Fam120c,
Fam124a, Fam133b, Fam167a, Fam168a, Fam171a1, Fam171a2, Fam171b, Fam187b, Fam199x, Fam219b, Fam220a, Fam222a, Fam228b, Fam229a, Fam241b, Fam3c, Fam43a, Fam53a, Fam53b, Fam78a, Fam98a, Fam98c, Fan1, Fanca, Farp1,
Farp2, Fasn, Fastk, Fbln1, Fbxl14, Fbxl16, Fbxl3, Fbxl6, Fbxl7, Fbxo17, Fbxo22, Fbxo25, Fbxo3, Fbxo32, Fbxo34, Fbxo42, Fbxo47, Fbxo6, Fbxo7, Fbxw11, Fcgbp, Fcho1, Fcho2, Fdxacb1, Fermt2,
Fgd4, Fgd5, Fgd6, Fgf18, Fhad1, Fhdc1, Fhl2, Fhl3, Fhod3, Fig4, Fign, Fignl1, Fitm2, Fkbp1a, Fkbp5, Fkrp, Flii, Flnb, Flnc, Flot2, Flrt3, Flvcr1, Fmc1, Fmnl1, Fmnl3,
Fndc1, Fndc3a, Fndc3b, Fndc8, Fnip1, Fnip2, Fntb, Focad, Foxa3, Foxd2, Foxi3, Foxj3, Foxk1, Foxn2, Foxn3, Foxo1, Foxo3, Foxp1, Foxred2, Fpgs, Fra10ac1, Frg1, Frmd3, Frmd4b, Frmd6,
Frmpd1, Frs3, Fryl, Fscn1, Fsd1l, Fstl4, Fto, Fuca1, Fut4, Fut8, Fut9, Fuz, Fxn, Fxr1, Fxr2, Rufy3, Fzd3, Fzd5, Fzd6, Fzd7, Gaa, Gab1, Gab2, Gabrb3, Gabrg3,
Gadd45a, Galnt1, Galnt10, Galnt11, Galnt16, Galnt2, Galnt4, Garem2, Gata4, Gata6, Gatad1, Gatb, Gatd1, Gbe1, Gbgt1, Gcc1, Gchfr, Gclc, Gclm, Gdf1, Gdf7, Gdi1, Gdpd1, Gemin8, Gfer,
Gfi1, Gfm1, Gfod1, Gfra1, Gga3, Ggct, Galt, Ghr, Gimap8, Gins2, Gins4, Git1, Gja4, Gkap1, Glb1, Glcci1, Gldn, Gle1, Glg1, Gli2, Gli3, Glis3, Glrb, Glrx2, Glrx3,
Gltp, Glud1, Gmds, Gna11, Gna14, Gnai1, Gnai2, Gnai3, Gnaq, Gnaz, Gnb4, Gng12, Gnl3, Gnl3l, Gnpat, Gnpnat1, Gnptab, Gns, Golga7b, Golgb1, Golim4, Gon7, Gorasp2, Gosr1, Got2,
Gpbp1l1, Gpc3, Gpcpd1, Gpd2, Gpr157, Gpr39, Gpr4, Gprin3, Gpsm1, Gpx4, Grb14, Grb2, Greb1l, Grhl1, Grhpr, Grik3, Grik4, Grip1, Grk2, Grk4, Grk5, Grm2, Grsf1, Gsk3a, Gstm1,
Gsto2, Gstp1, Gtf2h2, Gtpbp4, Guf1, Gulp1, Gys1, Hacd2, Hadha, Hao1, Has3, Haspin, Haus8, Hbegf, Hccs, Hcn1, Hcn3, Hcn4, Hcrtr1, Hdac10, Hdac11, Hdac2, Hddc3, Hdgf, Heatr3,
Heatr5a, Heatr6, Hebp2, Hectd1, Hectd2, Hectd4, Heg1, Hells, Herpud2, Heyl, Hhex, Hibadh, Hif1a, Hif1an, Higd1a, Hinfp, Hint1, Hint3, Hipk1, Hipk3, Hira, Hivep1, Hjurp, Hlcs, Hmces,
Hmgn1, Hmgxb3, Hnf4a, Hnrnpa2b1, Hnrnpd, Hnrnpdl, Hnrnph3, Hnrnpl, Hnrnpr, Homer2, Homer3, Hook2, Hook3, Hoxa5, Hoxb5, Hoxd9, Hp1bp3, Hps1, Hps6, Hrh1, Hs1bp3, Hs3st1, Hs3st4, Hsd17b14, Hsd3b7,
Hsdl1, Hsf4, Hspa8, Hspbap1, Hspd1, Htatip2, Htatsf1, Htr4, Htt, Hunk, Hyi, Hykk, Hyou1, Iba57, Ica1l, Ice1, Idnk, Ido2, Iffo1, Ifit2, Ifngr1, Ifngr2, Ift38, Ift46, Igbp1,
Igdcc4, Igf2bp2, Igf2r, Igfbp7, Igsf11, Igsf21, Igsf5, Igsf9, Il10rb, Il17ra, Il17rd, Il1r1, Il1rap, Il22ra1, Il27ra, Il33, Il7, Ildr2, Ilkap, Impdh2, Ing1, Ing3, Ing5, Inpp5e, Insc,
Insig2, Rif1, Ints1, Ints10, Ints14, Ipmk, Ipo11, Ipo5, Ipo8, Ipo9, Iqce, Iqgap2, Iqsec1, Irak1, Irak2, Irf1, Irf9, Irx4, Isca1, Isg20l2, Islr2, Ism2, Itch, Itga10, Itga2,
Itga8, Itga9, Itgb3, Itgb4, Itm2b, Itpa, Itpr2, Itsn2, Jade1, Jak2, Jakmip3, Jam3, Jkamp, Jmjd1c, Josd1, Jph4, Jpt2, Jrk, Jtb, Kansl1, Kansl1l, Kat2b, Kat6b, Katnal1, Katnbl1,
Kcmf1, Kcna2, Kcnb1, Kcnd3, Kcnh1, Elk1, Kcnip3, Kcnj11, Kcnk10, Kcnk13, Kcnk3, Kcnk6, Kcnma1, Kcnq2, Kcnq3, Kctd1, Kctd15, Kctd18, Kctd2, Kctd20, Kctd6, Kctd7, Kctd9, Kdelr1, Kdelr3,
Kdm1a, Kdm2b, Kdm3a, Kdm3b, Kdm4c, Kdm7a, Kera, Khdrbs2, Khdrbs3, Khk, Kif13a, Kif15, Kif1b, Kif1c, Kif20b, Kif23, Kif2a, Kif6, Kifap3, Kifc1, Kiz, Klf2, Klhdc1, Klhdc8b, Klhl11,
Klhl15, Klhl2, Klhl24, Klhl25, Klhl36, Klhl7, Kmt2a, Knop1, Kntc1, Kptn, Kras, Krt222, Krt8, Krtcap2, Ktn1, Kxd1, Kynu, L2hgdh, L3mbtl2, L3mbtl3, Lad1, Lama1, Lama3, Lamc3, Lamtor1,
Lap3, Laptm4b, Lbr, Lca5l, Lce1f, Lce3e, Lcor, Ldah, Ldha, Dld, Ldlrad4, Leap2, Lemd3, Leo1, Leprotl1, Letm1, Letmd1, Lfng, Lgals3bp, Lgalsl, Lgi2, Lgi3, Lgr5, Lhfpl2, Lif,
Lig4, Limch1, Limd1, Limd2, Limk1, Limk2, Lin28b, Lin7a, Lin7b, Lin9, Litaf, Tbx1, Lix1, Lmbrd1, Lmnb1, Lmnb2, Lmo1, Lmtk2, Lnpk, Lnx2, Lonrf1, Lpar1, Lpar3, Lpcat1, Lrba, Lrig2,
Lrp10, Lrp11, Lrp12, Lrrc10b, Lrrc14, Lrrc15, Lrrc36, Lrrc42, Lrrc58, Lrrc59, Lrrc7, Lrrc73, Lrrc75a, Lrrc8a, Lrrc8b, Lrrc8c, Lrrc8d, Lrrcc1, Lrrk1, Lrrk2, Lrrn3, Lrrtm3, Lrwd1, Lsamp, Lsm11,
Lsm14b, Lsm4, Lss, Lypd6, Lyrm4, Lyrm9, Lysmd2, Lyst, Lztr1, Fez1, Macrod1, Macrod2, Mad1l1, Mad2l1, Maff, Mageb3, Magef1, Malt1, Mamld1, Man1a2, Man2a2, Man2b2, Manea, Map2, Map2k1,
Map2k5, Map2k7, Map3k14, Map3k20, Map3k6, Map3k9, Map4, Map4k2, Map7, Map7d2, Mapk1, Mapk14, Mapk1ip1l, Mapk3, Mapk6, Mapk8, Mapk9, Mapkapk3, Mapkapk5, Mapt, Mars2, Marveld2, Marveld3, Mast1, Mast2,
Mastl, Mat2a, Matr3, Mb21d2, Mbd2, Mbd3, Mbd4, Mbd5, Mbnl3, Mboat7, Mc1r, Mc3r, Mcam, Mcf2, Mcf2l, Mchr1, Mcl1, Mcm3ap, Mcoln1, Mcrip1, Mcu, Mdfi, Mdh1, Mdm2, Mdp1,
Mea1, Meaf6, Med11, Med12l, Med14, Med15, Med23, Med4, Megf10, Meltf, Memo1, Metap1, Mettl1, Mettl22, Mettl24, Mettl26, Mettl5, Mfap3l, Mfhas1, Mfsd6, Mgam, Mgat4b, Mgat5b, Mgll, Mia3,
Mib1, Mical3, Micall1, Micu2, Mief1, Mien1, Mier1, Mif4gd, Mindy1, Mink1, Mios, Mipep, Mipol1, Mitf, Mknk2, Mkrn1, Mkrn2, Mkrn2os, Mkx, Mlf1, Mlh3, Mllt10, Mllt3, Mllt6, Mlxipl,
Mmaa, Mme, Mmp17, Mnd1, Mnmip1, Mnt, Moap1, Mob2, Mob3b, Mgat1, Mogs, Mov10, Mpdu1, Mpdz, Pfn2, Mplkip, Mpp7, Mppe1, Mpped2, Mpzl1, Mrap, Mreg, Mrgbp, Mrm1, Mrpl17,
Mrpl23, Mrpl3, Mrpl33, Mrpl34, Mrpl38, Mrpl39, Mrpl44, Mrpl53, Mrpl58, Mrpl9, Mrps16, Mrps18b, Mrps2, Mrps33, Mrps28, Msantd1, Msh2, Msh4, Msh6, Msx1, Mtcl1, Mtcl2, Mtdh, Mtf1, Mtg1,
Mthfd1l, Mthfd2l, Mtmr1, Mtmr12, Mtmr2, Mtmr3, Mtmr6, Mtus1, Mtus2, Mus81, Mxi1, Mybl1, Mybl2, Mycbp, Mycbp2, Mydgf, Myh11, Myl6, Myl6b, Mynn, Myo19, Myo1b, Myo1d, Myo1h, Myo5b,
Myo9a, Myrf, N4bp2, Naa16, Naa20, Naa40, Naaa, Nabp2, Nacc1, Nacc2, Nadk, Nadk2, Nagk, Naglu, Nap1l4, Naprt, Narf, Nasp, Nav2, Naxd, Nbea, Nbn, Ncald, Ncbp3, Nceh1,
Nck1, Nck2, Nckap1, Nckipsd, Ncoa1, Ncoa5, Ncor1, Ndel1, Ndfip1, Ndfip2, Ndrg3, Ndufa3, Ndufa6, Ndufab1, Ndufaf4, Ndufaf6, Ndufb10, Ndufb7, Ndufc1, Ndufs2, Ndufv1, Nebl, Necab1, Necab2, Necap1,
Necap2, Nectin2, Nectin3, Nedd4l, Nefm, Negr1, Nek2, Nek3, Nek4, Nell1, Nemp2, Nenf, Neo1, Neto2, Neu1, Neurl4, Neurog1, Nf1, Nf2, Nfat5, Nfatc3, Nfe2, Nfe2l1, Nrf1, Nfe2l2, Nfkbiz,
Nfyc, Ngef, Nhlrc1, Nifk, Ninj1, Nipa2, Nipal1, Nipbl, Nipsnap2, Nit2, Nkain1, Nkain2, Nkd1, Nkd2, Nkiras2, Nkrf, Nkx6-2, Nle1, Nlgn2, Nlrc5, Nlrx1, Nmd3, Nme1, Nme5, Nme6,
Nmt2, Nmur1, Nob1, Noc3l, Nol11, Nol7, Nol9, Nomo1, Nop10, Nos1ap, Notch2, Notum, Nox4, Npat, Npc1, Npepl1, Npepps, Npnt, Nptx2, Nptxr, Npy, Nr1h3, Nr2c1, Nr3c1, Nr4a2,
Nrbp1, Nrbp2, Nrep, Nrg1, Nrm, Nrros, Nsd2, Nsf, Nsfl1c, Nsmce1, Nsmce3, Nsmce4a, Nsmf, Nt5c, Nt5c2, Nt5e, Nt5m, Ntan1, Ntn1, Ntng2, Ntrk2, Nuak1, Nucleolin, Nudcd3, Nudt17,
Nudt4, Nudt6, Nudt9, Nup205, Nup210, Nup98, Nus1, Nxn, Nxpe3, Nxph3, Nxt1, Nyap1, Oaf, Ocln, Ocrl, Odc1, Ogfr, Ogfrl1, Olfm1, Oma1, Orai1, Orm2, Osbp2, Osbpl10, Osbpl2,
Osbpl5, Osbpl6, Osbpl8, Oser1, Osgin2, Ostf1, Ostm1, Otos, Otud3, Otulin, Ovca2, Oxct1, Oxr1, P4ha1, P4ha2, Pabpc4, Pabpn1, Pacs2, Pacsin1, Pafah1b1, Pafah2, Paip1, Paip2, Pak2, Pald1,
Palm, Pam, Pan3, Pank2, Pank4, Panx1, Papolb, Pard3, Pard3b, Pard6b, Park7, Parl, Parm1, Parp11, Parp16, Parp3, Patj, Patz1, Pawr, Pax6, Paxbp1, Paxip1, Pbx2, Pcbd1, Pcbp2,
Pcdh18, Pcdhb14, Pcdhb3, Pcdhga11, Pcdhga9, Pcdhgb6, Pcdhgb7, Pced1a, Pcgf1, Pcgf5, Pcnt, Pcnx2, Pcnx3, Pcolce2, Pcp4, Pcsk1n, Pcsk5, Pcsk6, Pcsk7, Pcyox1l, Pcyt1a, Pdcd10, Pdcd2, Pdcd2l, Pdcd5,
Pde10a, Pde2a, Pde3b, Pde4d, Pde5a, Pde7a, Pde8b, Pdf, Pdgfa, Pdgfc, Pdgfra, Pdgfrl, Pdia5, Pdik1l, Pdlim5, Pdlim7, Pdrg1, Pds5a, Pds5b, Pdss1, Pdzd2, Pdzd7, Pdzd9, Pear1, Pebp1,
Pecr, Peg10, Peli2, Pemt, Per1, Per2, Per3, Perp, Pex13, Pex2, Pex5l, Pex7, Pfdn4, Pfdn5, Pfkfb3, Pfkl, Pgam5, Pgap1, Pgap2, Pgbd1, Pigf, Pgghg, Pgk1, Pgm1, Pgm5,
Pgrmc2, Phactr3, Phax, Phc1, Phc2, Phf10, Phf20, Phf23, Phka2, Phkg1, Phlda1, Phlda3, Phldb2, Phlpp2, Phospho1, Phykpl, Pi4k2a, Pi4k2b, Pi4kb, Pias1, Picalm, Piezo1, Piezo2, Pigo, Pih1d1,
Pih1d2, Pik3ap1, Pik3c2b, Pik3r5, Pikfyve, Pim1, Pink1, Pip5k1a, Pip5k1c, Pir, Pithd1, Pitpnb, Pitpnm2, Pitrm1, Pja1, Pkd1l3, Pkig, Pkn3, Pknox2, Pkp1, Pla2g12a, Pla2g4e, Plaa, Plag1, Plcb1,
Plcb3, Plcl1, Pld1, Pld2, Plec, Plekha1, Plekha2, Plekha8, Plekhg1, Plekhg2, Plekhg4, Plekhm2, Plk3, Plpp3, Plpp5, Pls1, Plscr3, Plxna1, Plxna2, Plxna4, Plxnb2, Pmaip1, Pmepa1, Pmm1, Pmpcb,
Pms1, Pnisr, Pnma1, Pnma2, Pnpla8, Poc1b, Podn, Podxl2, Pofut1, Polg, Polm, Polq, Polr2c, Rbp4, Polr2j, Polr3a, Polr3e, Polrmt, Pomgnt2, Pomk, Pon1, Pon2, Pop5, Pou2f1, Pou2f3,
Pou6f1, Ppa2, Ppan, Ppara, Ppard, Pparg, Ppargc1b, Ppdpf, Ppif, Ppil6, Ppip5k1, Ppip5k2, Ppl, Ppm1b, Ppm1e, Ppm1f, Ppm1l, Ppp1ca, Ppp1cc, Ppp1r12b, Ppp1r14a, Ppp1r15b, Ppp1r2, Ppp1r21, Ppp1r3b,
Ppp1r3d, Ppp1r7, Ppp1r8, Ppp1r9a, Ppp1r9b, Ppp2cb, Ppp2r5b, Ppp3cc, Ppp3r1, Ppp6r1, Ppt2, Pptc7, Prag1, Prdm1, Prdm11, Prdm15, Prdm2, Prdm4, Prdx1, Preb, Prep, Prex2, Prickle1, Prkaa1, Prkaa2,
Prkaca, Prkag1, Prkag2, Prkag3, Prkcb, Prkce, Prkch, Prkra, Prmt3, Prodh2, Proser2, Prox1, Prpf18, Prpf19, Prpf3, Prpf40b, Prr12, Prr13, Prr16, Prr3, Prr5l, Prr7, Prrc2b, Prrc2c, Prrx2,
Prss36, Prss41, Prss50, Prtg, Psma6, Psma7, Psmc2, Psmc6, Psmd11, Psmd6, Psmd7, Psme3, Psme4, Psph, Pstk, Ptbp2, Ptbp3, Ptch2, Pten, Ptges3l, Ptgfrn, Ptk2, Ptk2b, Ptp4a2, Ptpmt1,
Ptpn12, Ptpn4, Ptpn5, Ptpn6, Ptpn9, Ptprb, Ptpre, Ptprj, Ptprm, Ptprr, Ptpru, Pts, Pttg1ip, Pum2, Pura, Pus1, Pvr, Pxdc1, Pxdn, Pxn, Pxylp1, Pygo1, Qrich1, Qtman, R3hcc1,
R3hcc1l, R3hdm2, R3hdml, Rab11fip3, Rab11fip5, Rab12, Rab24, Rab29, Rab32, Rab3d, Rab3ip, Rab40c, Rab4b, Rab6a, Rab9b, Rabggta, Rad21, Rad51d, Rad54b, Rad54l2, Radil, Rai1, Rai2, Ralgapa2, Ralgapb,
Ralgds, Ralgps2, Raly, Ralyl, Ran, Ranbp9, Rap1b, Rap2a, Rapgef1, Rapgef5, Raph1, Rarb, Rasal1, Rasgef1a, Rasgef1c, Rasl11a, Rasl11b, Rassf1, Rb1, Rb1cc1, Rbak, Rbbp7, Rbck1, Rbfox2, Rbl1,
Rbm15b, Rbm17, Rbm22, Rbm28, Rbm33, Rbm39, Rbm43, Rbm45, Rbm48, Rbmxl1, Rbpjl, Rbpms2, Rcan1, Rcn1, Rcan3, Rcc1, Rcc2, Rcn2, Rcor3, Rdh10, Rdh11, Rdh14, Reck, Reep3, Relt, Repin1,
Reps2, Rerg, Retreg1, Retreg3, Rex1bd, Rexo1, Rexo2, Rfc2, Rfc3, Rffl, Rfk, Rflnb, Rfwd3, Rfx2, Rfxap, Rgcc, Rgl2, Rgs20, Rgs6, Rgs9, Rhbdd3, Rhbdf1, Rhbg, Rheb, Rhobtb2,
Rhoc, Rhot1, Rhou, Rhpn2, Rictor, Rimklb, Rin3, Rinl, Rint1, Riox2, Cck, Ripk4, Ripor1, Rmnd5a, Rmp64, Rnasel, Rnd3, Rnf103, Rnf11, Rnf125, Rnf128, Rnf14, Rnf141, Rnf152, Rnf186,
Rnf187, Rnf2, Rnf215, Rnf216, Rnf34, Rnf43, Rnf44, Rnf6, Rnf8, Rnls, Rnpepl1, Rock1, Rogdi, Ror1, Ror2, Rora, Rpgr, Rpia, Rpl10a, Rpl11, Rpl13a, Rpl14, Rpl15, Rpl22l1, Rpl27, Rpl30, Rpl36,
Rpl36a, Rpl37, Rpl38, Rpl5, Rplp0, Rpp14, Rpp25l, Rprd1a, Rprd2, Rprm, Rps10, Rps15, Rps17, Rps20, Rps4x, Rps5, Rps6ka1, Rps6ka2, Rps6ka4, Rps6ka5, Rps6ka6, Rps9, Rraga, Rras2, Rreb1,
Rrm2, Rrp1, Rrp1b, Rrs1, Rsad1, Rsf1, Rspo4, Rtca, Rtel1, Rtkn2, Rtl8c, Rtn4, Rtn4ip1, Rubcn, Rubcnl, Rufy1, Rufy2, Rundc3b, Runx2, Rusc2, Ruvbl2, Rwdd1, Rwdd3, Rxfp1, Ryr2,
S100a1, S100a6, Cabp1, Saal1, Sack1b, Sacs, Samd10, Samd9l, Sap30l, Sar1a, Sars2, Sash1, Sat1, Satb1, Sav1, Sbk1, Sbk2, Sbspon, Scaf11, Scaf8, Scai, Scamp1, Scap, Scaper, Scara5,
Scarb1, Scarb2, Scarf2, Schip1, Scly, Scmh1, Scn3a, Scn8a, Scnn1g, Scpep1, Scrn2, Scube1, Scyl3, Sdad1, Sdc4, Sdf2l1, Sdhaf3, Sdk1, Sec14l1, Sec16a, Sec22c, Sec24b, Sec61a2, Sec63, Secisbp2,
Selenom, Selenon, Selenoo, Selenot, Sema3f, Sema3g, Sema4c, Senp5, Serinc3, Serpinb9, Serpine2, Sesn1, Setd1a, Setd2, Setd3, Sez6, Aig1, Sf3a3, Sf3b2, Sfn, Sfrp1, Sfxn3, Sgcd, Sgcz, Sgk3,
Sgms1, Sgpl1, Sgsm3, Sh3bp4, Sh3bp5, Sh3gl1, Sh3glb1, Sh3glb2, Sh3kbp1, Sh3pxd2a, Sh3rf1, Sh3rf3, Shank1, Shb, Shcbp1, She, Shisa2, Sidt2, Sik1, Sik2, Sik3, Sil1, Sirpa, Sirt5, Ska3,
Skil, Skor1, Slain2, Slc11a1, Slc12a2, Slc12a7, Slc16a10, Slc19a2, Slc1a1, Slc1a2, Slc1a5, Slc22a15, Slc22a23, Slc24a3, Gda, Slc25a22, Slc25a29, Slc25a33, Slc25a38, Slc25a43, Slc25a51, Slc26a6, Slc27a4, Slc29a1, Slc29a3,
Slc2a1, Slc30a2, Slc30a4, Slc30a5, Slc31a2, Slc35a1, Slc35b2, Slc35d2, Slc35e4, Slc35f1, Slc35f5, Slc36a1, Slc37a1, Slc39a13, Slc39a14, Slc39a8, Slc41a2, Slc44a1, Slc44a2, Slc44a3, Slc46a3, Slc47a1, Slc47a2, Slc48a1, Slc50a1,
Slc52a3, Slc60a1, Slc7a2, Slc7a6, Slc9a2, Slc9a6, Slco3a1, Slit2, Slitrk5, Slx1b, Smad1, Smad4, Smad5, Smad7, Smap2, Smarca2, Smarca5, Smarcad1, Smarcc2, Smarce1, Smc3, Smco4, Smim1, Smim10l1, Smim10l2a,
Smim12, Smim8, Smndc1, Smox, Smpdl3b, Smyd2, Smyd3, Smyd4, Snai1, Snai3, Snap91, Snapc5, Snapin, Sncb, Snn, Snph, Snrk, Snrpb2, Snrpd1, Snrpe, Snta1, Sntb1, Sntb2, Sntg2, Snx11,
Snx12, Snx14, Snx16, Snx18, Snx19, Snx21, Snx24, Snx33, Snx4, Snx7, Snx9, Socs5, Socs6, Socs7, Sod2, Sorbs1, Sorcs2, Sorl1, Sos2, Sowaha, Sox13, Sox5, Sox7, Sp4, Sp9,
Spag1, Spata18, Spata33, Spats2, Spats2l, Spdya, Specc1, Specc1l, Spg11, Spg7, Spice1, Spin1, Spink4, Spink7, Spint2, Spns1, Spns2, Spo11, Spock1, Spon1, Sppl3, Spred1, Spsb3, Sptan1, Sptbn4,
Sptlc1, Sptssa, Sqle, Sqstm1, Sra1, Srcap, Srd5a3, Srf, Sri, Srm, Srp9, Srrm3, Srsf12, Srxn1, Ssr1, St14, St3gal1, St3gal5, St3gal6, St6gal1, St6galnac3, Stac, Stag1, Stag2, Stap2,
Stard13, Stard3nl, Stard6, Stat5a, Stbd1, Steap1, Steap3, Stim2, Stip1, Stk10, Stk24, Stk31, Stk38l, Stk39, Stk4, Stk40, Stoml1, Stoml2, Stox1, Strap, Strbp, Strn3, Stt3b, Stx12, Stxbp1,
Stxbp3, Stxbp6, Styx, Suclg2, Suco, Sufu, Sulf2, Sult2b1, Sun1, Surf4, Susd3, Susd5, Susd6, Sv2c, Svil, Svip, Swap70, Sybu, Syde1, Syn3, Syne3, Syngr1, Synj1, Synj2, Synm,
Sys1, Syt12, Syt13, Syt16, Syt6, Syt7, Syt9, Sytl2, Tab1, Tab2, Tab3, Tacc1, Taco1, Tada1, Tada2b, Taf10, Taf1c, Taf5l, Tal2, Tamm41, Tanc2, Taok1, Taok2, Tap2, Tarbp1,
Tbc1d1, Tbc1d16, Tbc1d2, Tbc1d2b, Tbc1d30, Tbc1d4, Tbc1d9b, Tbcd, Tbce, Tbcel, Tbpl1, Tbx15, Tbx20, Tbx3, Tcea2, Tcerg1l, Tcf24, Tcf25, Tcf7, Tcf7l2, Tchp, Tdp1, Tdrd12, Tdrd7, Tdrkh,
Tef, Tekt5, Telo2, Tesc, Tesk1, Tesmin, Tet2, Tet3, Tex15, Tex261, Tex30, Tex48, Tex9, Tfap4, Tfcp2l1, Tfeb, Tfr2, Tgfa, Tgfb1, Tgfbr1, Tgfbr2, Tgfbr3, Tgfbrap1, Tgm2, Thap12,
Thap7, Them6, Thoc7, Thra, Thrb, Thsd1, Thumpd1, Thumpd2, Tiam1, Tigd2, Timcc, Timm17b, Timm22, Timm44, Timp2, Tinf2, Tirap, Tjp2, Tlcd1, Tle1, Tle3, Tlr1, Tlr2, Tlr3, Tlr6,
Tm7sf3, Tmbim1, Tmbim4, Tmcc2, Tmed4, Tmem101, Tmem106c, Tmem115, Tmem117, Tmem121b, Tmem123, Tmem126a, Tmem131l, Tmem132e, Tmem138, Tmem147, Tmem14a, Tmem150a, Tmem161b, Tmem163, Tmem164, Tmem168, Tmem17, Tmem184b, Tmem191,
Tmem200b, Tmem201, Tmem229b, Tmem231, Tmem238, Tmem245, Tmem260, Tmem263, Tmem267, Tmem268, Tmem39b, Tmem44, Tmem45b, Tmem62, Tmem65, Tmem82, Tmem94, Tmem98, Tmf1, Tmod4, Tmpo, Tmsb4x, Tmt1b, Tmtc1, Tnfaip3,
Tnfrsf11a, Tnfrsf21, Tnks, Tnpo1, Tnr, Tnrc6c, Tns2, Tns3, Tob1, Tomm20l, Tomm22, Tomm5, Tor1aip1, Tor1b, Tor2a, Tox, Tox3, Tox4, Tpcn1, Tpcn2, Tpd52, Tpd52l1, Tpgs2, Tpk1, Tpm1,
Tppp, Tppp3, Tprkb, Tpst1, Tpst2, Tpx2, Traf4, Traf6, Tram1, Tram2, Trappc3, Trappc5, Trappc6b, Trex1, Trib2, Trim14, Trim17, Trim2, Trim37, Trim39, Trim59, Trim67, Trim69, Trio, Trip12,
Trip13, Trmt11, Trmt6, Trmu, Trpc3, Trpc4ap, Trpm3, Trpm4, Trpm7, Trpv2, Trrap, Tsen54, Tsfm, Tsg101, Tsku, Tsnax, Tspan12, Tspan13, Tspan14, Tspan2, Tspan3, Tspan5, Tspan7, Tspan9, Tstd3,
Ttc24, Ttc32, Ttc34, Ttc39c, Ttc5, Ttc7b, Ttll13, Ttll4, Ttll6, Ttpa, Ttpal, Ttyh1, Ttyh3, Tuba1b, Tuba4a, Tubb2a, Tubb4b, Tubg2, Tug1, Tulp4, Twf1, Twsg1, Txlna, Txnip, Txnrd1,
Txnrd3, Tyw3, Tyw5, U2af1, Uaca, Uba1, Ubac2, Ubald1, Ubash3b, Ube2d1, Ube2d3, Ube2e1, Ube2e3, Ube2g2, Ube2i, Ube2k, Ube2q2, Ube2ql1, Ube2v2, Ube3a, Ube3c, Ubiad1, Ublcp1, Ubp1, Ubqln1,
Ubqln2, Ubqln4, Ubr2, Ubtf, Ubxn2a, Ubxn6, Ufc1, Ufl1, Uggt1, Uggt2, Ugp2, Ugt1a5, Uimc1, Ulk2, Unc13a, Unc45a, Unc5b, Unc5d, Upf3a, Upp2, Uqcc2, Uqcc5, Uqcrc1, Uqcrc2, Urgcp,
Uri1, Usb1, Usf2, Uso1, Usp15, Usp2, Usp32, Usp33, Usp34, Usp42, Usp43, Usp46, Usp47, Usp53, Usp9x, Utp18, Utp3, Utp6, Vamp4, Vamp5, Vamp8, Vangl1, Vapa, Vash1, Vax2,
Vcf1, Vdac1, Vdac2, Vdac3, Vegfb, Vezf1, Vgll3, Vhl, Vkorc1, Vldlr, Vma21, Vps13b, Vps13c, Vps13d, Vps18, Vps26b, Vps33a, Vps36, Vps37d, Vps4a, Vrk2, Vsir, Vstm4, Vti1b, Vwf,
Wac, Wapl, Washc4, Washc5, Wdhd1, Wdr1, Wdr18, Wdr33, Wdr41, Wdr5, Wdr70, Wdr86, Wdtc1, Wfdc3, Wfs1, Wif1, Wipf2, Wnt1, Wnt11, Wnt2b, Wnt5b, Wrap53, Wrap73, Wrnip1, Wtip,
Wwc1, Wwc2, Xk, Xkr4, Xkr6, Xpc, Xpo4, Xpo5, Xpo6, Xrcc6, Xtbd1, Xxylt1, Xylb, Ydjc, Yeats2, Yes1, Yipf6, Ypel1, Ypel5, Ythdc2, Ythdf2, Ywhab, Ywhae, Ywhah, Yy1,
Zbed4, Zbtb1, Zbtb11, Zbtb12, Zbtb14, Zbtb16, Zbtb33, Zbtb34, Zbtb39, Zbtb44, Zbtb45, Zbtb7a, Zbtb7c, Zbtb9, Zc2hc1a, Zc3h14, Zc3h18, Zc3h3, Zc3h7a, Zc3hav1l, Zcchc24, Zcchc4, Zcwpw1, Zdhhc1, Zdhhc17,
Zdhhc18, Zdhhc2, Zdhhc24, Zdhhc5, Zfand6, Zfc3h1, Zfp1, Zfp2, Pex1, Zfp41, Zfp62, Zfp90, Zfpm1, Zfr, Zfx, Zfyve28, Zmat1, Zmat3, Zmynd11, Zmynd19, Znrf2, Zpr1, Zranb2, Zswim4, Zswim5,
Zswim9, Zyg11b, Zyx, Zzef1, Zzz3

Gene set: CTCF 31629814 ChIP-Seq Hepatocytes Mouse Tyrosinemia
Study: PMID:31629814
